Organism: Mus musculus
Source: Gene Ontology annotations
Aspect: biological process
Evidence codes: IDA direct assay; IEA electronic annotation; IGI genetic interaction; IMP mutant phenotype; ISO sequence orthology

Genes annotated directly (9):
- Ccr2 (C-C motif chemokine receptor 2): involved in, IMP PMID:24806994; IMP PMID:29632244
- Cfh (complement component factor h): acts upstream of or within, IGI with Hc (has input Hc) PMID:21148255
- Hc (hemolytic complement): acts upstream of or within, IGI with Cfh (has input Cfh) PMID:21148255
- Il6 (interleukin 6): involved in, IDA PMID:27830702; ISO
- Mapk9 (mitogen-activated protein kinase 9): acts upstream of or within, ISO | involved in, IDA PMID:27830702; IEA; ISO
- Nfkbiz (nuclear factor of kappa light polypeptide gene enhancer in B cells inhibitor, zeta): involved in, IDA PMID:26776679
- Tlr3 (toll-like receptor 3): acts upstream of or within, ISO | involved in, IDA PMID:27830702; IEA; ISO
- Tnf (tumor necrosis factor): involved in, IDA PMID:27830702; IEA; ISO
- Wdr83 (WD repeat domain containing 83): acts upstream of or within, IMP (occurs in metanephros) PMID:25550320; IMP PMID:29402223

Genes annotated directly: acts upstream of or within, ISO (5):
- Extl3 (exostosin-like glycosyltransferase 3)
- Stat3 (signal transducer and activator of transcription 3)
- Il33 (interleukin 33)
- Ptpn6 (protein tyrosine phosphatase, non-receptor type 6)
- Reg3a (regenerating islet-derived 3 alpha)

Further genes annotated to more specific terms (15):
Pparg, Ccdc92, F2r, Lrrc25, Il1a, Hif1a, Timp1, Cytl1, Tlr4, Abcg2, Hmox1, Filip1l, Cd44, Cd83, Clec10a

GO term: inflammatory response to wounding
The immediate defensive reaction by vertebrate tissue to injury caused by chemical or physical agents.
Identifier: GO:0090594
Parent terms: is a inflammatory response; is a response to wounding
Child terms with annotated genes: wound healing involved in inflammatory response (16)
